# EGR1 (early growth response 1)

Organism: Homo sapiens
Source: ChEA3 tissue library, cervix
Content: genes co-expressed with the factor in samples of this tissue

Co-expressed genes (300):
ZC3H12A, MCL1, FAM86B3P, CAND2, KCNJ18, NUP210L, DUSP5, DUSP4, SLC10A1, TP53TG5, BTBD18, RP11-745A24.1, RP11-744K17.8, KCNJ12, SYS1, CSRNP1, TTC21A, ALG1L13P, KLB, DUSP1, TUBB1, ZNF79, SEBOX, CTC-571O20.1, HNRNPA3P9,
GARIN5B, AC019206.1, CYCSP2, SLA2, NUAK2, RPL29P14, FOXL1, KLF10, AC012314.19, CCN1, PDE12, PRSS12, DNM1P38, NIFKP9, CABLES2, ARL10, RP11-779O18.2, GGCX, CHRNG, GSTO2, TMEM190, H4C15, MCF2L, MCCD1, BEST4,
TTLL9, WDR38, RP11-295B17.6, TEX101, RP11-109P14.8, SH2D2A, AC010522.1, RP3-522J7.5, FTLP8, RP11-22C8.1, HMGB3P5, ARC, AP000662.9, MYL6BP1, DPRXP1, MTND1P9, ZSCAN25, ZMYND19P1, KRT8P29, RP11-5P18.1, RP11-59D5__B.3, KLF4P1, ELOCP28, RBM4, CIMAP1A,
FOXC2, RP11-98D18.7, MOCS3, RPL29P2, ATF3, RP1-128O3.5, AC008759.1, PABPC1P1, BEST1, FOS, AK3P5, TGIF1, PCID2, RP11-757C15.4, ITPRIP, RP11-1109M24.12, SPATA32, MLLT11, RPL31P52, PTGDR2, ZNF530, ING1, RP11-203M5.6, RP11-63K6.1, RP11-201O14.2,
MYRF, RPL31P47, CLDN19, RP1-261D10.1, RP11-466G12.3, ITIH1, PI4K2A, ZNF394, DRC9, IRF1, RP11-474L11.5, CA14, RPS23P5, CRIPTOP2, AC109631.1, CDKN2AIP, LEKR1, RP13-488H8.1, PARP8, AMOTL2, RP11-548K12.1, HIGD1AP13, RPL7AP6, RP13-122B23.9, RP11-478H13.4,
METRNL, AC073072.1, DNM1P34, SMNDC1, ST7L, EIF1AD, CH17-38B12.4, AC083855.5, TMOD4, ISG20L2, DOC2GP, RP11-333E13.2, ANKLE1, MRPL53P1, PRKCE, FAM181B, SLC25A2, ABLIM2, RPL7AP65, RP11-397P13.6, RPS26P43, RPS20P21, GP1BA, THRSP, ABHD14A-ACY1,
MAP2K3, RP11-479I16.2, PROZ, RP11-713C19.1, MTRNR2L11, SBK1, TRPS1, GABPB1, AC073063.10, RPS15AP11, RP11-117N2.2, RP11-792A8.3, CCN2, IL11, KLF3P2, MED9, RP11-697E2.6, SNAPC5, RP11-1017G21.3, CTC-308K20.3, PRR3, KRABD2, RP11-779O18.4, RPS16P5, SNX32,
FSHR, AC138744.2, CSRP1, RPL23AP30, SLC25A44, GARIN4, AHCYP7, FABP2, TBXT, ZKSCAN5, CFAP141, JMJD6, GNG7, LEAP2, COX6B2, H4C7, RPL3L, FOSB, DIPK1A, PRR13P2, DENND2B, RP11-79P5.10, ICE2P1, RP11-365D23.2, CTC-308K20.4,
ZNF408, TMCO2, OLFM1, RP11-408I18.9, NFKBIE, GNB3, SENP3-EIF4A1, PRR13P4, RP11-200A13.3, SPDYE2B, AC004980.7, MECOM, ASTL, PHF19, MARK2P17, KRT18P31, HSPE1P12, KCNH3, CTD-2301A4.1, TMEM145, RP11-109N23.5, DYNAP, AL365181.1, AC242988.1, PPP1R26P1,
B3GALT4, ZNF426, AC018867.1, PATL2, LL0XNC01-138C3.2, CTD-2320J21.1, CHMP1B, U2AF1, MRPS10P1, RP11-548K12.4, TPH2, AC010970.2, LARP1P1, MAGEA2B, RP11-434I12.5, CTD-2105E13.6, RPL7P30, STK16, MTND5P28, VEGFA, ATP6V0E1P1, RP11-680G24.4, NPM1P19, ESRRG, SURF1,
SACK1E, B3GAT3P1, ANKLE2, POM121B, RP11-294J22.5, LINC03040, CYCSP52, RP11-260A9.1, FMNL1, ST6GALNAC2, COX6CP1, NAA11, NUCLEOLINP1, SSR4P1, RP11-430L17.1, RRP8, CPN2, P2RX5-TAX1BP3, RP11-539E17.3, PRAG1, PLEKHG6, CMIP, RP11-574K11.27, STKLD1, RPL7P35,
LIF, RP11-392O18.2, CFAP74, H1-12P, BNIPL, TMEM120B, ZNF304, H2BC16P, C1orf56, CRIPTOP7, TPRKBP1, TSSK4, ADAMTSL4, RTEL1-TNFRSF6B, CATSPERH, RP11-384A12.1, NENFP1, CTC-370J7.1, ARPC5L, RP11-71H17.1, CHP2, AC107081.1, MC5R, RP11-134G8.2, COLEC11
